Organism: Candida albicans SC5314
Source: Gene Ontology annotations
Aspect: biological process
Evidence codes: IEA electronic annotation

Genes annotated directly (2):
- ADE1 (phosphoribosylaminoimidazolesuccinocarboxamide synthase): acts upstream of or within, IEA
- ADE13 (adenylosuccinase): acts upstream of or within, IEA

Further genes annotated to more specific terms (34):
ADE12, ADE17, ADE2, ADE5,7, ADE6, ADE8, ADK1, APT1, ATP1, ATP14, ATP16, ATP17, ATP18, ATP19, ATP2, ATP20, ATP3, ATP4, ATP5, ATP6, ATP7, ATP8, ATP9, CAALFM_C203210WA, CAALFM_C203360WA,
CAALFM_C603130WA, CYR1, FMP28, GUA1, HPT1, IMH3, QCR10, STF2, YNK1

GO term: purine ribonucleotide biosynthetic process
The chemical reactions and pathways resulting in the formation of a purine ribonucleotide, a compound consisting of ribonucleoside (a purine base linked to a ribose sugar) esterified with a phosphate group at either the 3' or 5'-hydroxyl group of the sugar.
Identifier: GO:0009152
Synonyms: purine ribonucleotide anabolism; purine ribonucleotide biosynthesis; purine ribonucleotide formation; purine ribonucleotide synthesis
Parent terms: is a purine nucleotide biosynthetic process; is a purine ribonucleotide metabolic process; is a ribonucleotide biosynthetic process
Child terms with annotated genes: AMP biosynthetic process (3); cAMP biosynthetic process (1); ADP biosynthetic process (1); GMP biosynthetic process (3); GTP biosynthetic process (2); IMP biosynthetic process (8); ATP biosynthetic process (20); XMP biosynthetic process (1); purine ribonucleotide salvage (3)
